regulation of mitochondrial membrane permeability
Rattus norvegicus, Gene Ontology annotations

Any process that modulates the frequency, rate or extent of the passage or uptake of molecules by the mitochondrial membrane.

Identifier: GO:0046902
Synonyms: regulation of transport across mitochondrial membrane
Parent terms: is a regulation of membrane permeability
Child terms with annotated genes: positive regulation of mitochondrial membrane permeability (30); negative regulation of mitochondrial membrane permeability (21); regulation of mitochondrial outer membrane permeabilization involved in apoptotic signaling pathway (22); regulation of mitochondrial membrane permeability involved in apoptotic process (27); regulation of mitochondrial membrane permeability involved in programmed necrotic cell death (3)
Aspect: biological process
Evidence codes: IBA biological aspect of ancestor; IDA direct assay; IEA electronic annotation; IMP mutant phenotype; ISO sequence orthology; ISS sequence or structural similarity

Genes annotated directly (11):
- Bad (BCL2-associated agonist of cell death): involved in, ISS; ISO
- Bcl2 (BCL2, apoptosis regulator): involved in, ISO; ISS PMID:9843949
- Bnip3 (BCL2 interacting protein 3): involved in, ISS; IEA; ISO
- Cnp (2',3'-cyclic nucleotide 3' phosphodiesterase): involved in, IMP PMID:19357238
- Gimap5 (GTPase, IMAP family member 5): involved in, IMP PMID:17655828
- Ppif (peptidylprolyl isomerase F): acts upstream of or within, ISO | involved in, IDA PMID:15233627; IEA; ISO
- Slc25a4 (solute carrier family 25 member 4): involved in, IBA; ISO
- Slc25a5 (solute carrier family 25 member 5): involved in, ISS; IBA; ISO
- Slc25a5l1 (solute carrier family 25 member 5 like 1): involved in, IBA
- Spg7 (SPG7 matrix AAA peptidase subunit, paraplegin): involved in, IMP PMID:26387735; IEA
- Stat3 (signal transducer and activator of transcription 3): involved in, IMP PMID:23590160

Genes annotated directly: involved in, ISO (4):
Bak1, Bcl2l1, Pmaip1, Slc25a31

Further genes annotated to more specific terms (50):
Bcl2l11 Mir29b2 Bax Atf2 Mir106a Bnip3l Tmem14a Vdac2 Slc9a1 Tp53 Bok Ckmt1 Hip1r Gsk3a Slc35f6 Mpv17l Hspa1b Gsk3b Mir29b-3 Rnf135 Alkbh7 Mul1 Hspa1a Bid Stpg1
Rhot1 Gclc Siva1 Mir17 Tmem102 Hk2 Bloc1s2 Nol3 Eya2 Lrrk2 Acaa2 Dynlt1 Atp5if1 Fxn Mtch2 Mir29b1 Mir29a Them4 Ppm1k Zfp13 Camk2a Ier3 Naif1 Rhot2 Bcl2l2
